# inositol-1,3,4,5-tetrakisphosphate 6-kinase activity

Organism: Macaca mulatta
Source: Gene Ontology annotations
Aspect: molecular function
Evidence codes: IEA electronic annotation

Catalysis of the reaction: 1D-myo-inositol 1,3,4,5-tetrakisphosphate + ATP = 1D-myo-inositol 1,3,4,5,6-pentakisphosphate + ADP + H+.

Genes annotated directly (2):
- IPMK (inositol polyphosphate multikinase): enables, IEA
- ITPK1 (inositol-tetrakisphosphate 1-kinase): enables, IEA

Identifier: GO:0000825
Synonyms: inositol 1,3,4,5-tetrakisphosphate 6-kinase activity
Parent terms: is a inositol tetrakisphosphate kinase activity
